Organism: Homo sapiens
Source: Harmonizome dataset InterPro Predicted Protein Domain Annotations
Set type: protein domain
Association: protein-protein domain associations by sequence similarity to domain signatures
Measurement: association by computational motif search

Genes (7):
F11, HGF, KLKB1, MST1, MST1L, PLG, PLGLB2

Gene set: Apple-like
Link: https://www.ebi.ac.uk/interpro/entry/IPR003609
